mlxip
Danio rerio, FishEnrichr library GO Biological Process 2018

Set type: genes annotated to a Gene Ontology biological process

Genes (53):
elf1, elf3, cited4a, ifrd1, tfap2b, etsrp, sox4a, lhx1a, foxi1, runx2b, tfap2e, hnf1ba, kat7a, lef1, kat7b, etv7, spi1a, sox32, hes6, lin9, tfap2a, suz12a, thraa, ldb2a, suz12b,
foxi2, fli1, spi1b, etv4, barx1, grhl2b, supt5h, etv1, otx5, grhl2a, ascl1a, si:ch211-166g5, ascl1b, foxl1, gpbp1l1, nup107, rest, tfap2d, barx2, tfap2c, nfybb, fli1rs, fev, runx2a, cited4b,
safb, znf296, ldb2b
